Organism: Mus musculus
Source: Alliance of Genome Resources disease annotations
Evidence codes: IEA electronic annotation

Associated genes (1):
- Mapk1 (mitogen-activated protein kinase 1): implicated via orthology, IEA based on MAPK1 (Hsa)

Disease: Noonan syndrome 13
A Noonan syndrome characterized by developmental delay, variably impaired intellectual development, reduced postnatal growth, and craniofacial anomalies that has material basis in heterozygous mutation in the MAPK1 gene on chromosome 22q11.22, where the mutation enhances phosphorylation of the kinase.
Identifier: DOID:0112161
Synonyms: MAPK1-RELATED CONDITION; NS13
Parent terms: is a autosomal dominant disease; is a Noonan syndrome
